# myofibrillar myopathy 4

Organism: Xenopus laevis
Source: Alliance of Genome Resources disease annotations
Evidence codes: IEA electronic annotation

A myofibrillar myopathy that has material basis in heterozygous mutation in the ZASP gene on chromosome 10.

Associated genes (2):
- ldb3.L (LIM domain binding 3 L homeolog): implicated via orthology, IEA based on LDB3 (Hsa)
- ldb3.S (LIM domain binding 3 S homeolog): implicated via orthology, IEA based on LDB3 (Hsa)

Identifier: DOID:0080095
Synonyms: MARKESBERY-GRIGGS DISTAL MYOPATHY; MFM4; zaspopathy
Parent terms: is a autosomal dominant disease; is a myofibrillar myopathy
